Organism: Homo sapiens
Source: Harmonizome dataset HMDB Metabolites of Enzymes
Set type: metabolite
Association: protein-metabolite associations by manual literature curation
Measurement: association by literature curation

Genes (34):
CD36 APOA5 PNLIPRP1 LIPE PLB1 PNLIPRP2 CEL P4HB APOA1 CPT2 LIPA CPT1B MOGAT2 DGAT1 APOA4 PNPLA3 APOE MOGAT1 MTTP APOB MGLL CES1 PNPLA4 SLC27A1 PNLIP
CETP LIPG CPT1A LIPC LPL LIPF APOC3 MOGAT3 DGAT2

Set: TG(18:3(6Z,9Z,12Z)/22:6(4Z,7Z,10Z,13Z,16Z,19Z)/18:4(6Z,9Z,12Z,15Z))
Link: http://www.hmdb.ca/metabolites/HMDB53245
